Organism: Homo sapiens
Source: miEAA, miRWalk GO mature

microRNAs (23):
- hsa-miR-125b-5p
- hsa-miR-615-3p
- hsa-miR-423-5p
- hsa-miR-877-5p
- hsa-miR-455-3p
- hsa-miR-26b-5p
- hsa-miR-1226-3p
- hsa-miR-10b-5p
- hsa-miR-93-3p
- hsa-miR-320a-3p
- hsa-miR-16-5p
- hsa-miR-124-3p
- hsa-miR-296-3p
- hsa-let-7g-5p
- hsa-miR-215-5p
- hsa-miR-155-5p
- hsa-miR-192-5p
- hsa-miR-373-3p
- hsa-miR-375-3p
- hsa-miR-24-3p
- hsa-miR-1-3p
- hsa-miR-122-5p
- hsa-miR-34a-5p

microRNA set: GO0010389 regulation of g2 m transition of mitotic cell cycle
